Transcription factor: FERD3L (Fer3 like bHLH transcription factor)
Species: Homo sapiens
Database: ChEA3 tissue library, osteoblast
Content: genes co-expressed with the factor in samples of this tissue

Co-expressed genes (299):
C3orf80, RBM22P3, HLA-DRB5, HLA-DRB1, SPP1, CCN6, IBSP, CD74, RPL36AP6, CTD-2287O16.1, HLA-DRB7, NBEAP3, RPS23P8, SUMO2P1, PLA2G5, RP11-96J15.2, DNM1P33, GAS7, MTRNR2L4, SH3TC1, MXRA5Y, RP11-536C10.19, HLA-DPA1, AQP1, SPRR2D,
RP11-321E2.13, ILDR2, LCNL1, HLA-DRA, AL589743.1, RP11-34P13.15, HLA-DRB8, COL10A1, DCDC2, RP11-803A13.1, RP1-200G19.1, ITPR3, DUXAP8, IRX3, FRMD7, MCOLN3, MTRNR2L2, TNFSF18, LRRC37A13P, NF1P6, NF1P4, SLC49A3, MED15P6, APOL1, ENPP5,
ANKRD30BP1, GLB1L2, FAM157A, GJB2, CYP4F35P, DMRTA2, DUXAP9, FRG1GP, RP11-92C4.4, IQCJ, RP11-927P21.4, MED15P7, GRAMD4P6, MED15P1, SPAG17, GBA1LP, LLNLF-173C4.1, CCDC158, RP11-440K22.1, KAAG1, RP11-206L10.2, INA, SNX18P26, ZBTB7C, RFPL4AP3,
AC114755.4, CATSPERQ, RP11-366M4.15, ZNF365, AC255093.2, BMP8B, TRIM54, RP11-757O6.6, KCP, XAF1, RP11-496I2.5, RP11-429H5.1, RPLP0P11, CCDC154, SLC22A15, CH507-42P11.8, SIRT7, DUX4L28, SUMO1P1, CELSR1, CLBA1, PIP, CXADRP2, KLKB1, OOEP,
UPP1, KCNS1, MAST2, MT-ATP6, ACCS, RPSAP28, NAGLU, FLVCR2, RP1-241P17.4, AC104076.2, EGFLAM, VDR, RPL21P6, HOXC9, RP11-34P13.16, HLA-DPB1, RP11-536C10.10, CPNE7, MT-ND6, GBA1, RP11-309L24.4, ARHGAP27, AC009060.2, MYL5, SLC25A37,
SPTBN5, NDST2, GTF2IP20, PABPC1L, NPIPA1, SYNE4, AC090453.1, RP11-412B14.2, TERF1P1, FADS3, CH17-5A7.1, CPSF4, RPS15AP25, F2RL1, PCSK1N, VCAM1, GTPBP2, GLB1L3, GDF15, ANO5, CYCSP27, RBPJP5, RP5-1168A5.1, GS1-393G12.13, ULK3,
EME2, CDK20, FLYWCH1, RP11-146E13.5, ARL6IP1P1, PRCD, CTD-2350C19.5, CTAGE4, LA16C-60H5.7, AC136352.3, HECTD3, HLA-DRB3, AL050303.11, TUBBP11, AC007557.5, AC016727.3, ARSFP1, ATG4AP1, CTD-2206N4.5, FECHP1, GLRXP1, HMGN1P20, MTATP6P3, NDUFA5P1, OR7E18P,
RP1-81D8.4, RP11-464I4.1, RP11-510M2.7, RP11-536C10.9, SEPTIN14P17, ANKRD20A5P, CENPUP1, FRMD5, C5AR1, ELOCP28, GOLM1, RP11-1212A22.4, GGCX, DYNLT4, ACAD8, DASS-397D15.5, NBR2, GALNS, TMEM255B, LAT, VAC14, FAM231D, ABCC3, RP11-495P10.9, RHBDF1,
FGF7P1, NBPF6, CLCN7, GSAP, IQSEC2, MMP11, RP11-291L22.9, MAPK8IP3, TRPV2, RPL12P21, VARS2, TBC1D2, RP11-703I16.3, CLUHP6, CTC-498M16.3, AC145212.1, EGR2, AF111168.1, HHIPL1, RFNG, AL355480.4, RENBP, RAI2, TTC21A, LONRF2P2,
AP5Z1, CNOT7P1, OR7E104P, RP11-182J1.11, RP11-589B3.7, RP11-666A1.4, HCN3, USP32P3, CEMP1, IL16, AC144568.4, LOC440461, LIME1, P2RX6, RHOT1P1, RP13-104F24.3, CST6, RP11-229A12.2, RP11-305L7.5, DDO, RFX8, RP11-288E14.2, RPSAP11, WASH2P, UNC5B,
HOXC8, CTLA4, MT-ND4, RCN1P2, FAM91A3P, EEIG1, FDX1P2, CTSZ, NINJ2, NLRP1, AC008810.1, AL135745.1, MRNIP, EIF4EP2, RPS27P12, USP12PX, USP9YP20, ACAD10, HOXA7, RP11-276H19.4, NT5CP2, MAN1B1, MICALL2, GOLGA2P7, RP11-371A22.1,
OR7E96P, IDUA, MTND6P4, MROH1, NF1P10, BGLAP, PTTG1IP, DNASE2, HOXD3, ZNF600, RP11-310E22.6, RP11-927P21.9, FLCN, LINC00328-2P, FAM156A, TMEM150A, CTHRC1, PLK3, ARF4P3, CARD9, MT-CO3, AC024937.4, RP11-21C4.4, FCHSD1
